Organism: Mus musculus
Source: Enrichr library MGI Mammalian Phenotype Level 4 2024
Set type: genes associated with a phenotype
Resource: http://www.informatics.jax.org/

Genes (9):
Ap2b1, Ccdc39, Foxh1, Matr3, Megf8, Mmp21, Nat8, Psme4, Slit3

Gene list: Double Outlet Right Ventricle, Taussig Bing Type MP:0011668
